Organism: Homo sapiens
Source: DGIdb

Targets (24):
- CD274 (CD274 molecule): JAX-CKB
- CDK2 (cyclin dependent kinase 2): CIViC
- CYP3A4 (cytochrome P450 family 3 subfamily A member 4): NCI
- ERBB2 (erb-b2 receptor tyrosine kinase 2): FDA, PharmGKB
- ESR1 (estrogen receptor 1): FDA, PharmGKB
- ESR2 (estrogen receptor 2): PharmGKB
- PGR (progesterone receptor): FDA, PharmGKB
- TERT (telomerase reverse transcriptase): CGI
- TUB (TUB bipartite transcription factor): TTD
- TUBA1A (tubulin alpha 1a): inhibitor; ChEMBL
- TUBA1B (tubulin alpha 1b): inhibitor; ChEMBL
- TUBA1C (tubulin alpha 1c): inhibitor; ChEMBL
- TUBA3C (tubulin alpha 3c): inhibitor; ChEMBL
- TUBA3E (tubulin alpha 3e): inhibitor; ChEMBL
- TUBA4A (tubulin alpha 4a): inhibitor; ChEMBL
- TUBB (tubulin beta class I): inhibitor; ChEMBL, GuideToPharmacology
- TUBB1 (tubulin beta 1 class VI): inhibitor; ChEMBL
- TUBB2A (tubulin beta 2A class IIa): inhibitor; ChEMBL
- TUBB2B (tubulin beta 2B class IIb): inhibitor; ChEMBL
- TUBB3 (tubulin beta 3 class III): inhibitor; ChEMBL
- TUBB4A (tubulin beta 4A class IVa): inhibitor; ChEMBL
- TUBB4B (tubulin beta 4B class IVb): inhibitor; ChEMBL
- TUBB6 (tubulin beta 6 class V): inhibitor; ChEMBL
- TUBB8 (tubulin beta 8 class VIII): inhibitor; ChEMBL

Compound: ERIBULIN MESYLATE
